# High Myopia with Cataract and Vitreoretinal Degeneration

Organism: Rattus norvegicus
Source: Rat Genome Database disease ontology annotations
Evidence codes: ISO sequence orthology

Genes annotated directly (1):
- P3h2 (prolyl 3-hydroxylase 2): ISO from OMIM; ISO from ClinVar PMID:21885030

Identifier: DOID:9005145
Synonyms: LEPREL1-RELATED DISORDERS; MCVD; P3H2-RELATED CONDITION; P3H2-RELATED DISORDERS
Parent terms: is a cataract; is a retinal degeneration; is a High Myopia
